Phenotype: abnormal secondary sex determination
Species: Mus musculus
Database: Mouse Genome Informatics, Mammalian Phenotype annotations of single-gene genotypes
Description: gonadal development may or may not be normal, and the phenotype of the animal outside the gonad does not match chromosomal sex or is ambiguous
Identifier: MP:0002212
Parent terms: is a abnormal sex determination
Child terms with annotated genes: abnormal sexual maturation (72); secondary sex reversal (12); pseudohermaphroditism (7)

Genes whose perturbation gives this phenotype (8):
- Sry (sex determining region of Chr Y): X/Sry<POS> PMID:7089579; X/Sry<CB> PMID:7089579
- Wt1 (WT1 transcription factor): Wt1<tm2Asc>/Wt1<tm2Asc> PMID:11509181
- Ar (androgen receptor): Ar<Tfm>/Y PMID:5452809; Ar<tm1.1Verh>/Y PMID:14745012; Ar<Tfm-Jms>/Y PMID:7967466
- Fkbp4 (FK506 binding protein 4): Fkbp4<tm1Dvds>/Fkbp4<tm1Dvds> PMID:15831525
- Cbx2 (chromobox 2): Cbx2<tm1Ykf>/Cbx2<tm1Ykf> PMID:9641679
- Nr5a1 (nuclear receptor subfamily 5, group A, member 1): Nr5a1<tm1Enl>/Nr5a1<tm1Enl> PMID:8563022
- Amh (anti-Mullerian hormone): Amh<tm2Bhr>/Amh<tm2.1Bhr> PMID:10571183
- Wnt4 (WNT family member 4): Wnt4<tm1Amc>/Wnt4<tm1Amc> PMID:9989404

Further genes annotated to more specific terms (81):
- Actb (actin, beta)
- Acvr2a (activin receptor IIA)
- Akap12 (A kinase anchor protein 12)
- Alk (anaplastic lymphoma kinase)
- Amhr2 (anti-Mullerian hormone type 2 receptor)
- Arb2a (ARB2 cotranscriptional regulator A)
- Bmi1 (Bmi1 proto-oncogene, polycomb ring finger)
- Brdt (bromodomain, testis-specific)
- Ccdc157 (coiled-coil domain containing 157)
- Cd9 (CD9 antigen)
- Cdkn1c (cyclin dependent kinase inhibitor 1C)
- Cftr (CF transmembrane conductance regulator)
- Chd7 (chromodomain helicase DNA binding protein 7)
- Chst8 (carbohydrate sulfotransferase 8)
- Clspn (claspin)
- Col1a1 (collagen, type I, alpha 1)
- Cpap (centrosome assembly and centriole elongation protein)
- Cyp11a1 (cytochrome P450, family 11, subfamily a, polypeptide 1)
- Cyp7b1 (cytochrome P450, family 7, subfamily b, polypeptide 1)
- Dbf (doublefoot)
- Dhh (desert hedgehog)
- Dnajc6 (DnaJ heat shock protein family (Hsp40) member C6)
- Egfr (epidermal growth factor receptor)
- Fhl5 (four and a half LIM domains 5)
- Fshr (follicle stimulating hormone receptor)
- Gadd45g (growth arrest and DNA-damage-inducible 45 gamma)
- Gata4 (GATA binding protein 4)
- Gh (growth hormone)
- Ghr (growth hormone receptor)
- Gnrh1 (gonadotropin releasing hormone 1)
- Gnrhr (gonadotropin releasing hormone receptor)
- Hoxa5 (homeobox A5)
- Hsd17b1 (hydroxysteroid (17-beta) dehydrogenase 1)
- Hsd17b3 (hydroxysteroid (17-beta) dehydrogenase 3)
- Inhba (inhibin beta-A)
- Kiss1 (KiSS-1 metastasis-suppressor)
- Kiss1r (KISS1 receptor)
- Kit (Kit proto-oncogene receptor tyrosine kinase)
- Lepr (leptin receptor)
- Lhcgr (luteinizing hormone/choriogonadotropin receptor)
- Lhx3 (LIM homeobox protein 3)
- Lhx9 (LIM homeobox protein 9)
- Lpin1 (lipin 1)
- Magel2 (MAGE family member L2)
- Mir505 (microRNA 505)
- Mirc33
- Mkrn3 (makorin, ring finger protein, 3)
- Mmp14 (matrix metallopeptidase 14 (membrane-inserted))
- Mthfr (methylenetetrahydrofolate reductase)
- Ncoa3 (nuclear receptor coactivator 3)
- Nhlh2 (nescient helix loop helix 2)
- Nos3 (nitric oxide synthase 3, endothelial cell)
- Npr2 (natriuretic peptide receptor 2)
- Nr0b2 (nuclear receptor subfamily 0, group B, member 2)
- Nr2c2 (nuclear receptor subfamily 2, group C, member 2)
- Nr2f2 (nuclear receptor subfamily 2, group F, member 2)
- Nsmf (NMDA receptor synaptonuclear signaling and neuronal migration factor)
- Nupr1 (nuclear protein transcription regulator 1)
- Ods (ocular degeneration with sex reversal)
- Olfm1 (olfactomedin 1)
- Otx1 (orthodenticle homeobox 1)
- Polr3h (polymerase (RNA) III (DNA directed) polypeptide H)
- Pts (6-pyruvoyl-tetrahydropterin synthase)
- Rln1 (relaxin 1)
- Rora (RAR-related orphan receptor alpha)
- Rpl29 (ribosomal protein L29)
- Rspo1 (R-spondin 1)
- Slc14a1 (solute carrier family 14 (urea transporter), member 1)
- Smpd3 (sphingomyelin phosphodiesterase 3, neutral)
- Snord116 (small nucleolar RNA, C/D box 116 cluster)
- Sp4 (trans-acting transcription factor 4)
- Star (steroidogenic acute regulatory protein)
- Tac2 (tachykinin 2)
- Taf4b (TATA-box binding protein associated factor 4b)
- Tcf21 (transcription factor 21)
- Tnfaip3 (tumor necrosis factor, alpha-induced protein 3)
- Ube2d2a (ubiquitin-conjugating enzyme E2D 2A)
- Ube2q1 (ubiquitin-conjugating enzyme E2Q family member 1)
- vc (vacillans)
- Vgf (VGF nerve growth factor inducible)
- Wdr11 (WD repeat domain 11)
